Cell type: Neuronal glial cell, Heart
Species: Mus musculus
Database: CellMarker 2.0
Papers: Single-cell expression profiling reveals dynamic flux of cardiac stromal, vascular and immune cells in health and injury. eLife 2019 (PMID 30912746)
Tissue: Heart
Condition: normal

Marker genes (3):
- Gfra3 (glial cell line derived neurotrophic factor family receptor alpha 3): experiment (PMID 30912746)
- Plp1 (proteolipid protein (myelin) 1): experiment (PMID 30912746)
- Prnp (prion protein): experiment (PMID 30912746)
